Organism: Homo sapiens
Source: ChEA3 tissue library, innate immunity
Content: genes co-expressed with the factor in samples of this tissue

Co-expressed genes (299):
WDR90 PCSK7 PER2 GTF2IP13 TFAP4 ZNF121 SMG1P7 MPV17L PROSER3 RP11-10O17.1 GLB1L3 MAP2K7 EP400P1 KIAA2012 POLR2J3 OPA3 ZNF557 AP4S1 WDR62 ZNF37A CATSPER2 ZSWIM1 ZNF66 SLC22A20P CRYBB2P1
LY6G5B KIAA1328 OR7E94P ZNF562 LA16C-431H6.6 ZNF493 SUZ12P1 RBM28 GPR75 PAM16 CYB5R5 ZBTB7A ZNF26 SPDYE3 MT-ND1 DDX55 USP36 RDH13 KIR3DX1 RPL32P3 CDK12 ZC3H11D LRRC37A PDP2 PDE12
KMT2D TRIM41 GTF2IP12 TIPE1 SLC35D4 SZT2 RHBG PMM2 ANKRD30B SPDYE1 SNAPC4 BRD4 SETD1A ZNF480 HHLA2 AKR1B15 FAM228B RAD51D HYKK GTF2IP20 KRI1 GSG1 GIGYF1 EFCAB12 PUS1
C4orf36 DUXAP9 AL589743.1 MEF2D SERTAD4BP GP6 SCLY RPL28 TMEM78 SLCO1A2 AL136097.1 ZNF587 AC141586.5 AC004813.1 TRMT10B C2CD3 BMS1P1 SLC25A16 PPRC1 SCAND2P ZNF891 NOC2L CCDC125 ANKS3 SRCAP
RNF44 XRCC2 NOP14 RSKR ADGB TNR CFAP92 HSD17B2 ZSCAN22 ZNF70 SPDYE16 DDX27 PDE6A CICP27 PMS2P3 MT-ND2 SPC25 GTF2IP7 RPAP2 RP11-358L22.2 ORC6 ASPA ZNF585B DAZAP1 CDKL5
ZNF8 MTATP6P1 DDX51 ADAMTSL5 CRACR2A BICRA POLR1G TTLL3 STPG1 INO80C USP8 RPL23A CICP16 SF1 UBE2I KMT2B GSTO2 YAF2 LRRC74B ZNF774 MT-CO2 POM121C FBRSL1 C15orf40 PHF12
PRSS27 RP11-111M22.2 ABCC9 PEX26 FYB2 ISL2 LINC02898 RP11-179A10.2 EFCAB5 RP11-307A17.2 CFAP107 WHAMMP3 PITX1 CFAP69 ATXN2L STAG3L3 PPP5D1P ZNF850 RNPS1 RP11-586D19.1 SLC9A4 NEDD4 ERVW-1 MMS22L RP11-102M11.1
FUT2 MGAT4C EPS15L1 INTS6 EP400 TRIM73 TCOF1 RPL27A GOLGA2P5 ZNF839 LCLAT1 SLC27A5 CHERP POM121 SPDYE6 RPL37 KHDC4 PSPN KCNJ14 HCFC1 CTB-63M22.1 RP5-1000K24.2 XPNPEP3 KLRD1 TIMM50
CHIAP2 PLPP2 TAF8 DDX39B FAM241A PLEKHM1P1 SACK1F DNAH1 ADM5 HIVEP3 AL365181.1 SPDYE2 TRIB1 QTGAL KCNQ5 RPF2 CYP3A5 NOPCHAP1 SHISA9 MEIOC SFSWAP MRPS17P1 MYLK3 FBRS RAD51C
RPS17 GTPBP10 RP11-192H23.4 LDB3 AC017081.1 AC017081.3 MSH5 INSR MAST3 SRSF11 HINFP GOSR1 SNRPA AL354822.1 AIPL1 SPDYE5 NPAP1 CNOT3 SETD1B NOS1 RP11-345P4.6 FBXL18 ECHDC2 TPH2 UBALD1
POLR1A RP11-44F14.1 TRIM52 MTCO1P28 PUS7L ANKLE1 POTEC ADAM32 RPL18A NCMAP TMEM184A MPIG6B RPL37A TMEM212 KCNB1 ADH4 ZNF526 RP11-384K6.6 POLE MCF2L2 CMSS1 LBHD1 MED15P9 FAM153B SLC14A1
WDPCP PPP1R13L GYG2P1 C21orf58 MIS18BP1 DOT1L MT-CYB AC005086.1 SAMD4B RP11-206L10.2 TBR1 CCDC122 RAD54L2 RCC1 ERF SPEN GRAMD4P3 SLC60A2 TIGD1 CCT6B PRR3 IQCF1 MYCBPAP RP11-252A24.2

Transcription factor: PRDM15 (PR/SET domain 15)
